proteasome regulatory particle binding
Mus musculus, Gene Ontology annotations

Binding to a proteasome regulatory particle.

Identifier: GO:1904855
Synonyms: PA700-dependent proteasome activator binding
Parent terms: is a protein-containing complex binding
Aspect: molecular function
Evidence codes: IEA electronic annotation; ISO sequence orthology

Genes annotated directly (2):
- Ublcp1 (ubiquitin-like domain containing CTD phosphatase 1): enables, IEA; ISO
- Ubxn1 (UBX domain protein 1): enables, IEA; ISO
